zona
Homo sapiens, Harmonizome dataset GeneRIF Biological Term Annotations

Set type: biological term
Association: gene-biological term associations from literature-supported statements describing functions of genes
Measurement: association by literature curation

Genes (46):
- ACR (acrosin)
- AKT1 (AKT serine/threonine kinase 1)
- ARVCF (ARVCF delta catenin family member)
- ATP1A1 (ATPase Na+/K+ transporting subunit alpha 1)
- CACNA1D (calcium voltage-gated channel subunit alpha1 D)
- CYP11A1 (cytochrome P450 family 11 subfamily A member 1)
- CYP17A1 (cytochrome P450 family 17 subfamily A member 1)
- CYP19A1 (cytochrome P450 family 19 subfamily A member 1)
- CYP21A2 (cytochrome P450 family 21 subfamily A member 2)
- ESR1 (estrogen receptor 1)
- ESR2 (estrogen receptor 2)
- FIGLA (folliculogenesis specific bHLH transcription factor)
- FUT5 (fucosyltransferase 5)
- GATA6 (GATA binding protein 6)
- HSD3B2 (hydroxy-delta-5-steroid dehydrogenase, 3 beta- and steroid delta-isomerase 2)
- INHBA (inhibin subunit beta A)
- KCNJ5 (potassium inwardly rectifying channel subfamily J member 5)
- MC2R (melanocortin 2 receptor)
- MRAP (melanocortin 2 receptor accessory protein)
- MTOR (mechanistic target of rapamycin kinase)
- NEU1 (neuraminidase 1)
- NEU3 (neuraminidase 3)
- NPBWR1 (neuropeptides B and W receptor 1)
- NPBWR2 (neuropeptides B and W receptor 2)
- NR0B1 (nuclear receptor subfamily 0 group B member 1)
- NR3C1 (nuclear receptor subfamily 3 group C member 1)
- NR4A1 (nuclear receptor subfamily 4 group A member 1)
- NR5A1 (nuclear receptor subfamily 5 group A member 1)
- PAEP (progestagen associated endometrial protein)
- PIK3CA (phosphatidylinositol-4,5-bisphosphate 3-kinase catalytic subunit alpha)
- PRKCE (protein kinase C epsilon)
- SMOC1 (SPARC related modular calcium binding 1)
- SNAI1 (snail family transcriptional repressor 1)
- SPA17 (sperm autoantigenic protein 17)
- SULT2A1 (sulfotransferase family 2A member 1)
- TECTA (tectorin alpha)
- TJP1 (tight junction protein 1)
- TJP2 (tight junction protein 2)
- UTS2 (urotensin 2)
- WWTR1 (WW domain containing transcription regulator 1)
- ZP1 (zona pellucida glycoprotein 1)
- ZP2 (zona pellucida glycoprotein 2)
- ZP3 (zona pellucida glycoprotein 3)
- ZP4 (zona pellucida glycoprotein 4)
- ZPBP (zona pellucida binding protein)
- ZPBP2 (zona pellucida binding protein 2)
